microRNA set: cellular response to increased oxygen levels
Species: Homo sapiens
Database: miEAA, miRPathDB GO Biological process mature

microRNAs (2):
hsa-miR-200c-3p, hsa-miR-92a-1-5p
